Set: PMC6547541-13059 2019 1713 MOESM2 ESM.xlsx-PageRank UP-Unnamed 28
Species: Homo sapiens
Database: Enrichr library Rummagene signatures
Study: PMC6547541
Set type: gene sets mined from supplementary tables of open-access papers
Resource: https://rummagene.com/

Labelled up (60):
- ELOB (elongin B)
- F2R (coagulation factor II thrombin receptor)
- FZD8 (frizzled class receptor 8)
- HAX1 (HCLS1 associated protein X-1)
- KLF9 (KLF transcription factor 9)
- LGALS9 (galectin 9)
- LGALS9B (galectin 9B)
- LGALS9C (galectin 9C)
- MAP2K5 (mitogen-activated protein kinase kinase 5)
- MAPK8IP1 (mitogen-activated protein kinase 8 interacting protein 1)
- MEF2C (myocyte enhancer factor 2C)
- MEIS3 (Meis homeobox 3)
- MEIS3P1 (Meis homeobox 3 pseudogene 1)
- MEIS3P2 (Meis homeobox 3 pseudogene 2)
- MLXIPL (MLX interacting protein like)
- NCK2 (NCK adaptor protein 2)
- NDUFA13 (NADH:ubiquinone oxidoreductase subunit A13)
- NEUROD1 (neuronal differentiation 1)
- NGF (nerve growth factor)
- NKX2-2 (NK2 homeobox 2)
- NPM1 (nucleophosmin 1)
- NR0B1 (nuclear receptor subfamily 0 group B member 1)
- NRARP (NOTCH regulated ankyrin repeat protein)
- OSR2 (odd-skipped related transciption factor 2)
- PF4 (platelet factor 4)
- PF4V1 (platelet factor 4 variant 1)
- PHF1 (PHD finger protein 1)
- PIK3R2 (phosphoinositide-3-kinase regulatory subunit 2)
- POLR1C (RNA polymerase I and III subunit C)
- POU2F3 (POU class 2 homeobox 3)
- PPP1CA (protein phosphatase 1 catalytic subunit alpha)
- PRKACA (protein kinase cAMP-activated catalytic subunit alpha)
- PSMC2 (proteasome 26S subunit, ATPase 2)
- PSME1 (proteasome activator subunit 1)
- RAB26 (RAB26, member RAS oncogene family)
- RFX8 (regulatory factor X8)
- RGMA (repulsive guidance molecule BMP co-receptor a)
- RORB (RAR related orphan receptor B)
- RPS6KA5 (ribosomal protein S6 kinase A5)
- SERPINE2 (serpin family E member 2)
- SLC38A3 (solute carrier family 38 member 3)
- SLIT3 (slit guidance ligand 3)
- SNAI2 (snail family transcriptional repressor 2)
- SOX12 (SRY-box transcription factor 12)
- SRF (serum response factor)
- STK40 (serine/threonine kinase 40)
- TBL1X (transducin beta like 1 X-linked)
- TBL1Y (transducin beta like 1 Y-linked)
- TCEAL1 (transcription elongation factor A like 1)
- TCF7 (transcription factor 7)
- THRSP (thyroid hormone responsive)
- TLR4 (toll like receptor 4)
- TRIM6 (tripartite motif containing 6)
- TRIP6 (thyroid hormone receptor interactor 6)
- TSHZ1 (teashirt zinc finger homeobox 1)
- TSPYL2 (TSPY like 2)
- TWIST1 (twist family bHLH transcription factor 1)
- TXK (TXK tyrosine kinase)
- TXN (thioredoxin)
- VGLL3 (vestigial like family member 3)
